Organism: Homo sapiens
Source: ChEA3 tissue library, brain
Content: genes co-expressed with the factor in samples of this tissue

Co-expressed genes (300):
AKR1B15, TIGD1, GADL1, HTN1, AL023806.1, ZNF638, SLC22A25, RDH16, CFAP69, KCNE4, HTN3, CYSLTR1, WDPCP, GALR1, XAF1, ERVW-1, ZC3H11D, SMAD2, CXADR, AC008072.1, TMEM212, KYNU, TCAF2, CCDC186, SULT1B1,
TMEM182, PUS7L, AC024560.3, CCDC125, ACOT11, PARP15, TRAPPC3L, CHD9, RP11-749H20.3, ARHGAP15, ASTN2, RP11-568K15.1, KLRD1, SRGAP2B, FAM241A, MYORG, ACSM2A, ALPK1, LINC02898, SFT2D2, ZSCAN30, SMG1, PCDHGA1, AL022397.1, CSPG4P12,
SLC30A2, RP11-153M7.3, ASB3, EPPIN, POTEC, MORC4, LHFPL5, CAPS2, AP002962.1, TPH2, RPAP2, RASEF, ZNF562, FRK, SHISA9, SPATA6L, SHC4, OPRM1, PCDHA4, ATP9B, B4GALNT2, ZNF471, ANKRD36BP2, ZNF774, RGPD5,
ODF2L, ABCA9, AC009060.1, FBXO15, CLN5, MYLK3, ADAM32, VPS13B, ATP10B, ABCA6, TBC1D8B, ARID1B, CFLAR, FAM228B, MIPOL1, LDHAL6CP, APOL6, DPYSL2, KPNA5, BLOC1S6, FSIP2, RP1-76C18.1, CHRM5, CTD-2554C21.2, CFAP54,
RP11-124L9.2, PPP1R12A, OLA1P3, JMJD1C, POC1B, TEX35, BIRC6, EFCAB3, CYB5R4, SLFN12L, SZT2, TMEM45A, OPHN1, APOL4, ACSM2B, KIR3DX1, IGFL4, C4BPB, RP11-455G16.1, FCRL5, BMS1P1, TMC2, ARK2N, REXO1L1P, RP11-484L7.2,
TOGARAM2, CNTNAP3B, PLA2G7, RP5-1063M23.3, RP11-453N18.1, ABCC9, ANKRD10, SLC14A2, RP11-9J18.1, NEDD4, NXNL2, ANKRD20A19P, TP53BP1, ANKRD36, KCNK6, SLC39A10, PPP1R9A, RP11-536C10.3, CTCFL, OGT, ZBTB37, INTU, EFCAB6, DNAH5, ZNF736,
DNAH2, ARID2, HTRA4, MRPL42, BAZ2B, WTIP, RP11-526A4.1, OPRD1, CCDC122, PPARGC1B, ORC4, DELEC1, SMG1P1, C8orf34, DNAJC10, TECRL, MYOM3, SKINT1L, CDC42BPA, HACE1, PLEKHA5, REDIC1, DPY19L2P2, EYS, ZNF507,
PIKFYVE, NAV3, REL, PHC3, UGGT2, FMO5, KCNV1, DNM1P51, CCDC30, MGA, PCMTD1, KLF8, MTND1P17, DRC3, NIBAN3, CENPC, TAOK1, TBC1D32, FRYL, KIAA2012, TPTEP1, SERPINA10, HDAC9, ZNF532, ZNF382,
SYNE3, PDE6A, DNAH7, DDX6, MDM4, PCDHA9, SULT1C5P, STON2, ZNF292, TMEM232, OGA, ANKRD36C, YWHAZ, ADH4, DMD, HSD17B2, SPTLC3, RP11-460G11.2, KMT2C, DGKA, RP11-286N22.8, KLHL24, RGPD6, ZNF37BP, CCDC88A,
CFAP221, MACF1, SEC14L6, PPIP5K2, PTBP2, KMT2E, MBD5, FNIP1, GLB1L3, MPDZ, KANSL1L, HPSE, NOPCHAP1, RPL7, TOGARAM1, CPLANE1, UGT1A1, CRACR2A, CCDC66, SF3B1, SHISAL2A, AC008565.1, DAAM1, ZNF37A, ZNF286A,
IYD, ZNF670-ZNF695, MCF2L2, CASP14, MAP4K5, ALMS1, ZNF519, SNX18P3, AMD1P4, RP11-10O17.1, RP11-307A17.2, TMEM236, UBR2, PATE4, RP11-157L3.11, ATM, PTPN4, CA5B, PKD1L2, EIF4E, SHPRH, HELB, IKZF3, CYP3A5, UBA6,
CRYGFP, NEK1, TCHHL1, TRPM7, RP11-169L17.3, TSC22D2, RIMKLB, POGZ, ABO, RPA4, SLC2A5, FTO, RP11-12A20.7, ZNF780A, ASPA, CCDC144A, BMS1P2, AGO3, EPB41L4A, NOS1, ADAMTSL3, AASS, STK3, DMTF1, TTN

Transcription factor: ZNF417 (zinc finger protein 417)
